L-tyrosine transmembrane transporter activity (GO:0005302)
Homo sapiens, miEAA, GO Annotations indirect mature

microRNAs (58):
hsa-miR-122-5p, hsa-miR-1250-3p, hsa-miR-1273h-3p, hsa-miR-1281, hsa-miR-1304-3p, hsa-miR-140-3p, hsa-miR-143-5p, hsa-miR-145-5p, hsa-miR-153-5p, hsa-miR-1825, hsa-miR-199a-5p, hsa-miR-199b-5p, hsa-miR-21-5p, hsa-miR-2115-5p, hsa-miR-3135b, hsa-miR-3149, hsa-miR-3158-5p, hsa-miR-3166, hsa-miR-3190-5p, hsa-miR-3529-5p, hsa-miR-3652, hsa-miR-3674, hsa-miR-379-5p, hsa-miR-3926, hsa-miR-4418,
hsa-miR-4428, hsa-miR-4430, hsa-miR-4438, hsa-miR-4451, hsa-miR-4537, hsa-miR-4643, hsa-miR-4650-3p, hsa-miR-4717-3p, hsa-miR-4771, hsa-miR-4772-3p, hsa-miR-499b-5p, hsa-miR-500b-3p, hsa-miR-504-3p, hsa-miR-509-3-5p, hsa-miR-509-5p, hsa-miR-5195-3p, hsa-miR-548s, hsa-miR-5693, hsa-miR-5698, hsa-miR-590-3p, hsa-miR-624-3p, hsa-miR-6499-3p, hsa-miR-6504-3p, hsa-miR-6720-3p, hsa-miR-6722-5p,
hsa-miR-6746-3p, hsa-miR-6758-3p, hsa-miR-6807-5p, hsa-miR-6832-5p, hsa-miR-6879-3p, hsa-miR-6890-3p, hsa-miR-7151-3p, hsa-miR-942-3p
